microRNA set: DVL3
Species: Homo sapiens
Database: miEAA, miRTarBase mature

microRNAs (57):
hsa-miR-6807-5p, hsa-let-7g-5p, hsa-miR-10b-5p, hsa-miR-4649-3p, hsa-miR-6732-3p, hsa-miR-8059, hsa-miR-320a-3p, hsa-miR-4678, hsa-miR-6822-5p, hsa-miR-202-3p, hsa-let-7b-5p, hsa-miR-8079, hsa-miR-153-5p, hsa-let-7a-5p, hsa-miR-1294, hsa-miR-3975, hsa-miR-93-5p, hsa-miR-6513-3p, hsa-miR-485-5p, hsa-miR-204-5p, hsa-miR-26b-5p, hsa-miR-126-5p, hsa-miR-1247-5p, hsa-miR-24-3p, hsa-miR-5692a,
hsa-miR-4500, hsa-miR-4471, hsa-miR-3919, hsa-miR-2467-5p, hsa-miR-1250-3p, hsa-miR-17-3p, hsa-miR-4316, hsa-miR-331-5p, hsa-miR-655-5p, hsa-miR-4677-3p, hsa-miR-6884-5p, hsa-miR-6830-5p, hsa-let-7f-5p, hsa-miR-1245a, hsa-let-7i-5p, hsa-let-7d-5p, hsa-let-7e-5p, hsa-miR-6856-5p, hsa-miR-4756-3p, hsa-miR-618, hsa-let-7c-5p, hsa-miR-6843-3p, hsa-miR-98-5p, hsa-miR-4458, hsa-miR-6758-5p,
hsa-miR-136-3p, hsa-miR-4795-3p, hsa-miR-6750-5p, hsa-miR-10a-5p, hsa-miR-6848-3p, hsa-miR-3188, hsa-miR-615-3p
